# decreased erythroid progenitor cell number

Organism: Mus musculus
Source: Mouse Genome Informatics, Mammalian Phenotype annotations of single-gene genotypes

reduced numbers of progenitors of the erythrocyte lineage

Genes whose perturbation gives this phenotype (52):
- Gt(ROSA)26Sor (gene trap ROSA 26, Philippe Soriano): Gt(ROSA)26Sor<tm2(H1/tetO-RNAi:Kdm1a)Arte>/Gt(ROSA)26Sor<+> PMID:22699452
- Tmod3 (tropomodulin 3): Tmod3<Gt(RRF004)Byg>/Tmod3<Gt(RRF004)Byg> PMID:24159174
- Slc20a1 (solute carrier family 20, member 1): Slc20a1<tm1.2Lbek>/Slc20a1<tm1.2Lbek> PMID:20161774
- Lrfn2 (leucine rich repeat and fibronectin type III domain containing 2): Lrfn2<tm1.1Jaru>/Lrfn2<tm1.1Jaru> PMID:33481887
- Eif2ak2 (eukaryotic translation initiation factor 2-alpha kinase 2): Eif2ak2<tm1Jcbe>/Eif2ak2<tm1Jcbe> PMID:10026221
- Dcc (DCC netrin 1 receptor): Dcc<Tg(H2-Kb-Jak2*V617F)1Shmd>/Dcc<+> PMID:18033315
- Ptpn2 (protein tyrosine phosphatase, non-receptor type 2): Ptpn2<tm1Mtr>/Ptpn2<tm1Mtr> PMID:22590589; Ptpn2<tm2.1Ttig>/Ptpn2<tm2.1Ttig> PMID:22590589
- Nmnat3 (nicotinamide nucleotide adenylyltransferase 3): Nmnat3<Gt(3020)Tgen>/Nmnat3<Gt(3020)Tgen> PMID:24739386
- Ifnb1 (interferon beta 1, fibroblast): Ifnb1<tm1Acgp>/Ifnb1<tm1Acgp> PMID:14597717
- Trp53 (transformation related protein 53): Trp53<tm2Wahl>/Trp53<tm2Wahl> PMID:21724834
- Arid3a (AT-rich interaction domain 3A): Arid3a<tm1Pwt>/Arid3a<tm1Pwt> PMID:21199920
- Tfrc (transferrin receptor): Tfrc<tm1Nca>/Tfrc<tm1Nca> PMID:10192390
- Myc (Myc proto-oncogene, bHLH transcription factor): Myc<tm1Jlc>/Myc<tm1Jlc> PMID:12368264
- Son (Son DNA binding protein): Son<em1.1Bcgen>/Son<+> PMID:38290089
- Sp1 (trans-acting transcription factor 1): Sp1<tm1Phi>/Sp1<+> PMID:17584888
- Picalm (phosphatidylinositol binding clathrin assembly protein): Picalm<tm1Towa>/Picalm<tm1Towa> PMID:22363754
- Nr3c1 (nuclear receptor subfamily 3, group C, member 1): Nr3c1<tm2.1Gsc>/Nr3c1<tm2.1Gsc> PMID:10580006; Nr3c1<tm3Gsc>/Nr3c1<tm3Gsc> PMID:10580006
- Gata2 (GATA binding protein 2): Gata2<tm3.1Sho>/Gata2<tm3.1Sho> PMID:20838598
- Asxl1 (ASXL transcriptional regulator 1): Asxl1<tm1.1Mjxu>/Asxl1<tm1.1Mjxu> PMID:24255920
- Runx1 (runt related transcription factor 1): Runx1<tm1.1(RUNX1*)Homy>/Runx1<tm1.1(RUNX1*)Homy> PMID:20647008
- Rps12 (ribosomal protein S12): Rps12<em1.1Nbakr>/Rps12<+> PMID:37272618
- Il13ra2 (interleukin 13 receptor, alpha 2): Il13ra2<tm1Gru>/Il13ra2<tm1Gru> PMID:12642602
- Ikzf1 (IKAROS family zinc finger 1): Ikzf1<plstc>/Ikzf1<plstc> PMID:12871645
- Il6st (interleukin 6 signal transducer): Il6st<tm1Kish>/Il6st<tm1Kish> PMID:8552649
- Dhfr (dihydrofolate reductase): Dhfr<orana>/Dhfr<orana> PMID:26830229
- Chd2 (chromodomain helicase DNA binding protein 2): Chd2<Gt(RRBO46)Byg>/Chd2<Gt(RRBO46)Byg> PMID:19137022
- Cd34 (CD34 antigen): Cd34<tm1Lal>/Cd34<tm1Lal> PMID:8555469
- Ifng (interferon gamma): Ifng<tm1.1Hayg>/Ifng<tm1.1Hayg> PMID:25342713
- Ercc1 (excision repair cross-complementing rodent repair deficiency, complementation group 1): Ercc1<tm1Jhjh>/Ercc1<tm1Jhjh> PMID:22701168; Ercc1<tm2Jhjh>/Ercc1<tm2Jhjh> PMID:22701168; Ercc1<tm1Jhjh>/Ercc1<tm2Jhjh> PMID:22701168
- Dyrk3 (dual-specificity tyrosine phosphorylation regulated kinase 3): Dyrk3<tm1Dowo>/Dyrk3<tm1Dowo> PMID:18854306
- Lif (leukemia inhibitory factor): Lif<tm1Phb>/Lif<tm1Phb> PMID:8497320; Lif<tm1Phb>/Lif<+> PMID:8497320
- Rcor1 (REST corepressor 1): Rcor1<tm2.2Gman>/Rcor1<tm2.2Gman> PMID:24652990
- Zfpm1 (zinc finger protein, multitype 1): Zfpm1<tm1.1Geab>/Zfpm1<tm1.1Geab> PMID:19927129
- Brd1 (bromodomain containing 1): Brd1<tm1Hko>/Brd1<tm1Hko> PMID:21753189
- Lhx2 (LIM homeobox protein 2): Lhx2<tm1Dra>/Lhx2<tm1Dra> PMID:9247336
- Gata1 (GATA binding protein 1): Gata1<tm2Sho>/Gata1<tm2Sho> PMID:11342429; Gata1<tm1Mym>/Y PMID:9139715; Gata1<tm10Sho>/Y PMID:16391009; 2 more
- Pknox1 (Pbx/knotted 1 homeobox): Pknox1<Gt(OST71835)Lex>/Pknox1<Gt(OST71835)Lex> PMID:16847320
- Rapgef2 (Rap guanine nucleotide exchange factor (GEF) 2): Rapgef2<tm1.2Hous>/Rapgef2<tm1.2Hous> PMID:20595512
- Ddrgk1 (DDRGK domain containing 1): Ddrgk1<tm1b(EUCOMM)Hmgu>/Ddrgk1<tm1b(EUCOMM)Hmgu> PMID:26544067
- Rnh1 (ribonuclease/angiogenin inhibitor 1): Rnh1<tm1Rall>/Rnh1<tm1Rall> PMID:29408805
- Irf2bp2 (interferon regulatory factor 2 binding protein 2): Irf2bp2<Gt(IST11591C1)Tigm>/Irf2bp2<Gt(IST11591C1)Tigm> PMID:26593974
- Ufl1 (UFM1 specific ligase 1): Ufl1<tm1a(EUCOMM)Wtsi>/Ufl1<tm1a(EUCOMM)Wtsi> PMID:25952549
- Ncoa6 (nuclear receptor coactivator 6): Ncoa6<tm1.1Jkr>/Ncoa6<tm1.1Jkr> PMID:12446700
- Fzr1 (fizzy and cell division cycle 20 related 1): Fzr1<tm1.1Mama>/Fzr1<tm1.1Mama> PMID:18552834
- Myb (Myb proto-oncogene, transcription factor): Myb<tm1Ssp>/Myb<tm1Ssp> PMID:1709592
- Arhgap21 (Rho GTPase activating protein 21): Arhgap21<Gt(RRR629)Byg>/Arhgap21<+> PMID:29212046
- Cbfa2t3 (CBFA2/RUNX1 translocation partner 3): Cbfa2t3<tm1.1Swh>/Cbfa2t3<tm1.1Swh> PMID:18710942
- Senp1 (SUMO1/sentrin specific peptidase 1): Senp1<Gt(XG001)Byg>/Senp1<Gt(XG001)Byg> PMID:17981124; Senp1<tm1.1Wami>/Senp1<tm1.1Wami> PMID:20457756
- Dkc1 (dyskeratosis congenita 1, dyskerin): Dkc1<tm1Ppp>/Y PMID:12522253
- Lig1 (ligase I, DNA, ATP-dependent): Lig1<tm1Dwm>/Lig1<tm1Dwm> PMID:8696349
- Kat6a (K(lysine) acetyltransferase 6A): Kat6a<tm1.1Glac>/Kat6a<+> PMID:19264921
- Nprl2 (NPR2 like, GATOR1 complex subunit): Nprl2<tm1.2Bpt>/Nprl2<tm1.2Bpt> PMID:26166573

Further genes annotated to more specific terms (3):
- Epor (erythropoietin receptor)
- Il10 (interleukin 10)
- Slc4a1 (solute carrier family 4 (anion exchanger), member 1)

Identifier: MP:0008973
Synonyms: decreased erythroid precursors; reduced erythroid precursors
Parent terms: is a abnormal erythroid progenitor cell morphology
Child terms with annotated genes: absent erythroid progenitor cell (4)
